Organism: Homo sapiens
Source: DisGeNET, all sources
Class: Neoplastic Process

Score below 0.1, mostly text-mined (9):
- ERBB2 (erb-b2 receptor tyrosine kinase 2)
- BRCA1 (BRCA1 DNA repair associated)
- CSF3 (colony stimulating factor 3)
- NEU1 (neuraminidase 1)
- PTPN2 (protein tyrosine phosphatase non-receptor type 2)
- CCL5 (C-C motif chemokine ligand 5)
- NEURL1 (neuralized E3 ubiquitin protein ligase 1)
- PGRMC2 (progesterone receptor membrane component 2)
- MIR652 (microRNA 652)

Disease: Prognostic Stage II Breast Cancer AJCC v8
UMLS: C4528580
